Organism: Homo sapiens
Source: ChEA3 tissue library, cervix
Content: genes co-expressed with the factor in samples of this tissue

Co-expressed genes (300):
CDH6, CDC42EP3, ZNF813, CHFR, MALL, PCDHA12, SCEL, MED6, HOMER2, UCHL3, P2RY1, CHMP4A, ANKRD6, RCAN3, AC129778.2, ZNF718, IDS, KCNN3, RPS4Y1, ZNF845, PRSS3, RP11-6L6.2, COX20, ARHGEF38, SCNN1G,
PROM1, TPRG1, ZNF404, TUBBP5, GANC, AKTIP, GJB4, SLIT3, UGT2B17, SAA1, ANO1, ZNF702P, CARD11, SAA2, COCH, C11orf97, RPL23AP32, KCTD16, ADIPOQ, IVL, ZNF525, ZFP92, TIE1, GSTM5, CTNNBIP1,
THSD1, FOXA2, AGAP13P, CLCA4, NCK2, EEF1DP2, MYADM, OVOL1, TPTE2P6, TRGV4, NDRG2, PRELID2, FGF11, ZNF415, RPL23AP53, ZNF137P, CTXND1, FAM25BP, SEMA6A, DISC1, CDH12, VSTM4, ABTB3, TRBV11-3, SYNJ2BP-COX16,
RP13-644M16.4, LCE3A, PLXNA4, RP11-74M13.6, LEF1, FAM238B, TMPRSS11BNL, ANO5, SLC18A2, SERTAD4BP, VN1R34P, RP11-467J12.4, LASP1NB, UBE2Q2P1, CREB1, FTCDNL1, OR10G2, RP11-179A10.3, FAM25A, RP11-756A22.7, RP11-15B24.5, SPTLC1P1, AVPR1A, CSNK2A3, RAET1L,
ADH1B, R3HDM2, ETNK2, MEF2C, HYDIN, AC007237.2, LMCD1, ZNF883, AC098826.5, RP11-368M16.7, FAM166AP4, RP11-214K3.25, RP3-370M22.8, ZNF22, TPTE2P5, NLRP3P1, RP11-204M4.2, PRSS3P2, ASRGL1, ROCK1, OR1R1, ST3GAL1P1, RP1-37E16.12, RP11-1223D19.2, FUT4,
RP11-143N13.4, IGKV1-35, TRAJ54, VN1R40P, CLCP1, ARSLP1, ZNF625, SCGB1D2, TMEM265, SASH3, LGALS9, VENTXP7, RPS9P1, USP17L1, SRD5A2, NCAM1, RP11-402P6.9, AC007327.6, CCND2P1, OR1H1P, RBFOX1, ZCCHC18, OR7E140P, ADIRF, OR51C1,
EXO5, FMO2, PIP4P2, AC087499.9, RP11-1223D19.1, NCKAP1L, RP11-132M7.2, MISFA, TFF3, LCE3D, OR2A9P, PRSS8, OGFRL1, RP3-454G6.2, RP11-434D12.1, SPINK7, FREM1, RP11-108M9.5, LILRP2, FAM25G, AC171558.1, GPR15LG, SHE, CTD-2302A16.2, CHST6,
CYP4A27P, FLG, CFTR, IGKJ3, ACMSD, CH17-212P11.5, MUCL3, PRSS44P, OR4N3P, ARMCX4, RP11-294C11.1, CPEB2, IQANK1, TRBV11-1, KRT2, MPEG1, CAMK2A, MOCS1, UGT2B7, OR5AH1P, CHST4, IGHJ6, KCNC2, SEC16B, HNRNPA1P62,
CTD-2666L21.1, FAM90A1, TPTE2P1, NKX6-2, GRM5, CA3, RP11-89K11.1, CELF6, SRP54-AS1, ALDH3B2, RP11-111F5.5, CYP4F29P, SMIM26, RASA4DP, RHEX, SBSN, CD27, RP11-295P9.13, IGF2, CYP4F25P, NCOR1P1, RP11-294C11.3, CLCA1, CAPN3, RP11-294C11.9,
KIAA0040, NKD1, RP11-1267H10.4, ZFP90, TRPV2, DEFA5, NT5C1B, LAMP5, RP11-351O2.2, ADH1A, ADAP2, SPECC1L-ADORA2A, RP11-294C11.11, ADAMTS17, AC244489.1, APBA1, RP11-262H14.11, RPS21P4, FXYD2, SYT14P1, RP11-211N8.3, ENPP7P1, RP11-17M15.2, CSNK1A1, ADAD2,
SH3BP1, RP11-795F19.5, PRICKLE2, GLYATL1P1, TM4SF18, RP13-228J13.10, PTENP1, C3orf38, RP11-475I24.9, UBE2L4, OR10Y1P, IGLJ2, RFLNA, AC092835.2, SFTA2, ITGAL, CAVIN2, ITGA9, RP11-727A23.1, SCN3A, ERLEC1P1, ADH1C, RP11-701H24.9, OR5BA1P, RP11-453E17.3,
CKS1BP7, CSPG4P11, CCL14, OR7E13P, ADAMTS19, ZNF154, HSD3BP5, OR2AT1P, RP11-481L19.2, RP11-506B6.7, UBE2Q2P16, RP11-478C6.2, BMS1P21, AC096579.13, THBS4, DSG1, SAA2-SAA4, RP11-236F9.2, CDR1, TMEM191A, KRT1, AMZ1, ACOT6, RP11-1036E20.7, RP11-15B24.3

Transcription factor: ZNF808 (zinc finger protein 808)
